Gene list: Pectus excavatum
Species: Homo sapiens
Database: Enrichr library DisGeNET
Set type: genes associated with a disease
Resource: https://www.disgenet.org

Genes (140):
- A2ML1 (alpha-2-macroglobulin like 1)
- ACTA1 (actin alpha 1, skeletal muscle)
- ACTB (actin beta)
- ADAMTSL2 (ADAMTS like 2)
- ADGRG6 (adhesion G protein-coupled receptor G6)
- AKT1 (AKT serine/threonine kinase 1)
- ALDH18A1 (aldehyde dehydrogenase 18 family member A1)
- AMER1 (APC membrane recruitment protein 1)
- ATP6V0A2 (ATPase H+ transporting V0 subunit a2)
- ATP7A (ATPase copper transporting alpha)
- B3GLCT (beta 3-glucosyltransferase)
- BCOR (BCL6 corepressor)
- BIVM-ERCC5 (BIVM-ERCC5 readthrough)
- BRAF (B-Raf proto-oncogene, serine/threonine kinase)
- CBL (Cbl proto-oncogene)
- CBS (cystathionine beta-synthase)
- CCBE1 (collagen and calcium binding EGF domains 1)
- CD96 (CD96 molecule)
- CDAN1 (codanin 1)
- CDH11 (cadherin 11)
- CHRM3 (cholinergic receptor muscarinic 3)
- CHRNG (cholinergic receptor nicotinic gamma subunit)
- CHST14 (carbohydrate sulfotransferase 14)
- COL1A1 (collagen type I alpha 1 chain)
- COL1A2 (collagen type I alpha 2 chain)
- COL2A1 (collagen type II alpha 1 chain)
- COL3A1 (collagen type III alpha 1 chain)
- COL5A1 (collagen type V alpha 1 chain)
- COL5A2 (collagen type V alpha 2 chain)
- CREBBP (CREB binding lysine acetyltransferase)
- CRTAP (cartilage associated protein)
- CUL7 (cullin 7)
- DDR2 (discoidin domain receptor tyrosine kinase 2)
- DHODH (dihydroorotate dehydrogenase (quinone))
- DMD (dystrophin)
- DVL1 (dishevelled segment polarity protein 1)
- DVL3 (dishevelled segment polarity protein 3)
- EFEMP2 (EGF-like fibulin extracellular matrix protein 2)
- EFNB1 (ephrin B1)
- EMD (emerin)
- EP300 (EP300 lysine acetyltransferase)
- ERCC5 (ERCC excision repair 5, endonuclease)
- FAM120AOS (family with sequence similarity 120 member A opposite strand)
- FBLN5 (fibulin 5)
- FBN1 (fibrillin 1)
- FGD1 (FYVE, RhoGEF and PH domain containing 1)
- FGFR3 (fibroblast growth factor receptor 3)
- FKTN (fukutin)
- FLNA (filamin A)
- FLNB (filamin B)
- FMR1 (fragile X messenger ribonucleoprotein 1)
- FZD2 (frizzled class receptor 2)
- GAL3ST4 (galactose-3-O-sulfotransferase 4)
- GPC3 (glypican 3)
- GPC4 (glypican 4)
- HACD1 (3-hydroxyacyl-CoA dehydratase 1)
- HNRNPK (heterogeneous nuclear ribonucleoprotein K)
- HPGD (15-hydroxyprostaglandin dehydrogenase)
- HSD17B4 (hydroxysteroid 17-beta dehydrogenase 4)
- IFT122 (intraflagellar transport 122)
- IFT43 (intraflagellar transport 43)
- IFT52 (intraflagellar transport 52)
- IGBP1 (immunoglobulin binding protein 1)
- IGF1R (insulin like growth factor 1 receptor)
- IHH (Indian hedgehog signaling molecule)
- IS1 (Adolescent idiopathic scoliosis)
- ITGA7 (integrin subunit alpha 7)
- KAT6B (lysine acetyltransferase 6B)
- KDM5C (lysine demethylase 5C)
- KIF7 (kinesin family member 7)
- KRAS (KRas proto-oncogene, GTPase)
- LMX1B (LIM homeobox transcription factor 1 beta)
- LZTR1 (leucine zipper like post translational regulator 1)
- MAP2K1 (mitogen-activated protein kinase kinase 1)
- MAP2K2 (mitogen-activated protein kinase kinase 2)
- MAP3K20 (mitogen-activated protein kinase kinase kinase 20)
- MECP2 (methyl-CpG binding protein 2)
- MED12 (mediator complex subunit 12)
- MEGF10 (multiple EGF like domains 10)
- MEGF8 (multiple EGF like domains 8)
- MFAP5 (microfibril associated protein 5)
- MGAT2 (alpha-1,6-mannosyl-glycoprotein 2-beta-N-acetylglucosaminyltransferase)
- MYL2 (myosin light chain 2)
- NAA10 (N-alpha-acetyltransferase 10, NatA catalytic subunit)
- NFIX (nuclear factor I X)
- NOG (noggin)
- NOTCH3 (notch receptor 3)
- NRAS (NRAS proto-oncogene, GTPase)
- NXN (nucleoredoxin)
- PDHX (pyruvate dehydrogenase complex component X)
- PIEZO1 (piezo type mechanosensitive ion channel component 1 (Er blood group))
- PIEZO2 (piezo type mechanosensitive ion channel component 2)
- PIGT (phosphatidylinositol glycan anchor biosynthesis class T)
- PIK3CA (phosphatidylinositol-4,5-bisphosphate 3-kinase catalytic subunit alpha)
- PPIB (peptidylprolyl isomerase B)
- PPP1R15B (protein phosphatase 1 regulatory subunit 15B)
- PPP2R1A (protein phosphatase 2 scaffold subunit Aalpha)
- PQBP1 (polyglutamine binding protein 1)
- PROKR2 (prokineticin receptor 2)
- PTCH1 (patched 1)
- PTEN (phosphatase and tensin homolog)
- PTPN11 (protein tyrosine phosphatase non-receptor type 11)
- RAB3GAP2 (RAB3 GTPase activating non-catalytic protein subunit 2)
- RAF1 (Raf-1 proto-oncogene, serine/threonine kinase)
- RASA2 (RAS p21 protein activator 2)
- RET (ret proto-oncogene)
- RIT1 (Ras like without CAAX 1)
- ROR2 (ROR family WNT receptor 2)
- RPS6KA3 (ribosomal protein S6 kinase A3)
- RRAS (RAS related)
- SCARF2 (scavenger receptor class F member 2)
- SEC24D (SEC24 homolog D, COPII component)
- SELENON (selenoprotein N)
- SH3PXD2B (SH3 and PX domains 2B)
- SHOC2 (SHOC2 leucine rich repeat scaffold protein)
- SKI (SKI proto-oncogene)
- SLC16A2 (solute carrier family 16 member 2)
- SLC2A10 (solute carrier family 2 member 10)
- SLC9A6 (solute carrier family 9 member A6)
- SMS (spermine synthase)
- SOS1 (SOS Ras/Rac guanine nucleotide exchange factor 1)
- SOS2 (SOS Ras/Rho guanine nucleotide exchange factor 2)
- SOX10 (SRY-box transcription factor 10)
- SPRTN (SprT-like N-terminal domain)
- TBL1XR1 (TBL1X/Y related 1)
- TCTN3 (tectonic family member 3)
- TELO2 (telomere maintenance 2)
- TGDS (TDP-glucose 4,6-dehydratase)
- TGFB3 (transforming growth factor beta 3)
- TPM2 (tropomyosin 2)
- TPM3 (tropomyosin 3)
- TSPYL2 (TSPY like 2)
- UPF3B (UPF3B regulator of nonsense mediated mRNA decay)
- VPS33A (VPS33A core subunit of CORVET and HOPS complexes)
- WDR19 (WD repeat domain 19)
- WDR35 (WD repeat domain 35)
- WNT5A (Wnt family member 5A)
- ZBTB20 (zinc finger and BTB domain containing 20)
- ZDHHC9 (zDHHC palmitoyltransferase 9)
- ZEB2 (zinc finger E-box binding homeobox 2)
